# GO0030433 er associated protein catabolic process

Organism: Mus musculus
Source: miEAA, miRWalk GO mature

microRNAs (18):
mmu-miR-425-5p, mmu-miR-124-3p, mmu-miR-149-5p, mmu-miR-7b-5p, mmu-miR-24-3p, mmu-miR-15a-5p, mmu-miR-297a-5p, mmu-miR-758-3p, mmu-miR-136-5p, mmu-miR-34b-5p, mmu-miR-362-5p, mmu-miR-340-5p, mmu-miR-17-5p, mmu-miR-451a, mmu-miR-9-5p, mmu-miR-181a-5p, mmu-miR-301b-3p, mmu-miR-223-3p
